Organism: Nakaseomyces glabratus CBS 138
Source: Gene Ontology annotations
Aspect: biological process
Evidence codes: IEA electronic annotation

Genes annotated directly: acts upstream of or within, IEA (6):
- YKU70 (ATP-dependent DNA helicase YKU70)
- RAD50 (MRX complex DNA-binding subunit)
- CAGL0K05731g
- RPN10 (proteasome regulatory particle base subunit RPN10)
- CAGL0L04290g
- CAGL0I05544g

GO term: stalled replication fork localization to nuclear periphery
A cellular localization process where a DNA replication fork that has stalled is signaled to relocate and anchor to the nuclear periphery for the time necessary to complete recombination-dependent replication.
Identifier: GO:0120290
Synonyms: stalled replication fork localization to nuclear periphery involved in replication fork processing
Parent terms: is a cellular localization; part of replication fork processing
